# dimethylallyl diphosphate biosynthetic process

Organism: Sus scrofa
Source: Gene Ontology annotations
Aspect: biological process
Evidence codes: IEA electronic annotation

The chemical reactions and pathways resulting in the formation of dimethylallyl diphosphate.

Genes annotated directly (1):
- LOC100625049 (isopentenyl-diphosphate Delta-isomerase 1): involved in, IEA

Identifier: GO:0050992
Synonyms: dimethylallyl diphosphate anabolism; dimethylallyl diphosphate biosynthesis; dimethylallyl diphosphate formation; dimethylallyl diphosphate synthesis; dimethylallyl pyrophosphate biosynthesis; dimethylallyl pyrophosphate biosynthetic process
Parent terms: is a phospholipid biosynthetic process; is a dimethylallyl diphosphate metabolic process
